protein kinase activity (GO:0004672)
Caenorhabditis elegans, WormEnrichr library GO Molecular Function AutoRIF Predicted zscore

Set type: genes predicted for the term from their co-expression with genes already linked to it

Genes (200):
kpc-1, R06C1.6, puf-9, rig-1, Y57G11C.18, wnk-1, K10C3.4, unc-51, rpi-2, zoo-1, unc-84, Y32H12A.8, cnt-2, lin-17, lron-11, Y39G10AR.11, egl-8, daf-3, unc-10, F46G10.2, vhp-1, cls-3, fln-2, gpb-1, set-16,
aex-3, pac-1, grk-1, ztf-22, dep-1, W03G11.4, sma-9, atg-2, F39C12.1, mdt-15, oga-1, hpk-1, daf-5, nhr-88, W06H8.6, zag-1, unc-13, F46H5.4, M02E1.1, fkh-7, nhr-46, gei-8, dlg-1, jmjd-3.1, coh-1,
dsh-1, nhr-4, gei-4, miz-1, lst-6, nsy-1, shn-1, nhr-1, chd-7, attf-4, baz-2, spc-1, ckr-2, F26F12.3, M163.1, epc-1, mig-10, atf-7, afd-1, ebax-1, fmil-1, C24A8.6, siah-1, ptp-3, T28B11.1,
dpy-22, rbc-1, F32B5.6, C17H11.6, ttx-1, dpy-27, nhr-274, egl-19, spv-1, nhr-19, jph-1, zfp-1, Y54G2A.26, dip-2, mpz-1, unc-73, unc-44, pqn-41, frm-7, myrf-2, akap-1, rpm-1, ist-1, scd-1, daf-4,
nrx-1, mig-38, tol-1, jac-1, plx-2, toca-1, daf-1, Y43F8C.3, ptp-1, ncl-1, nhl-3, plx-1, let-19, tent-5, unc-26, plc-1, pes-4, hmr-1, unc-53, frm-1, bug-1, T01D3.3, egl-27, zfh-2, ten-1,
pek-1, ncam-1, ajm-1, ZC443.3, pry-1, wdfy-3, lrp-2, let-526, R04E5.8, ncx-3, R05G6.10, crh-1, magi-1, unc-33, hda-4, F28C1.3, din-1, F07C6.4, sax-3, K02A6.3, unc-79, fbxl-1, unc-70, daf-19, lin-14,
Y64G10A.7, hif-1, unc-16, vab-3, F52G3.1, sup-37, olrn-1, K05F1.6, lit-1, mtm-3, camt-1, dys-1, cbp-1, bam-2, mef-2, nlr-1, mml-1, F57A8.1, tub-2, dpy-21, ddr-2, pef-1, F33G12.6, nurf-1, F58D5.5,
ogt-1, cdh-1, F54C8.6, egl-44, egl-30, pkn-1, unc-2, ldb-1, toe-4, madd-2, C16H3.3, unc-103, pitp-1, tpa-1, hlh-30, mnk-1, sea-2, unc-34, par-1, tps-1, syd-2, K09F5.6, pkc-1, C06B8.7, lin-59
